Gene list: CI1
Species: Homo sapiens
Database: Harmonizome dataset CCLE Cell Line Gene Expression Profiles
Description: cell line derived from haematopoietic_and_lymphoid_tissue (Cancer Cell Line Encyclopedia)
Set type: cell line
Association: gene-cell line associations by differential expression of gene across cell lines
Measurement: gene expression by microarray

High expression (537):
FAS-AS1, LINC00612, ZNF142, FCRL4, TTLL4, CTU2, HECW1-IT1, RRP8, LYAR, LTB4R2, LINC00309, FAM81A, LOC285692, CYP8B1, AIRE, TRMT44, ATP8B5P, CRIP3, FAM221B, MASP2, MRM1, DDI1, MGC15885, LOC440117, HELLS,
GPN2, TRAV9-2, LIPE, WDFY4, SLC25A12, PPAN, PIF1, PSME1, CYP3A43, ADAM6, RAP1A, TUSC2, FRMPD3, ABI3, RPUSD2, GPR55, IPCEF1, FSHR, CEP43, FAM111B, SNRNP25, TRAIP, OSTM1-AS1, ZBTB32, GPR82,
ACD, POLA2, CDC20B, SPATA31E1, VAMP1, CCL25, SPO11, TREX2, TOE1, PUS7L, NIN, GABRQ, NTSR2, TUBA4B, NFKBID, PARPBP, GPR61, SPATA46, ADGRF3, ZNF174, C19orf25, C19orf47, DHX37, WDR77, GRID2,
HNRNPA3P1, NOL6, PCDH11X, ANKRD26, IGHV1-69, ATIC, LRRK1, SS18L2, OR1A1, CRYBB2P1, CR2, DCTPP1, NODAL, POLQ, WDR4, ULK4, TRAV36DV7, HTT, LYRM7, AIM2, GSG1L, ADRA2B, ATP1B4, LOC400958, USP36,
KBTBD8, KRT77, MRPL4, CECR7, SFI1, COMMD8, GEMIN8, OPTC, MRPS25, FAM194C, DFFA, ZSCAN32, PDCD11, AGXT2, LYSMD2, GNAT2, GEMIN4, MDN1, SCO1, SNAPC4, RRP9, C21orf91-OT1, TRDV3, IDH3A, PYHIN1,
BFSP2, NEU2, ZNF335, IGLV5-45, MRPL39, DDX31, TNF, URM1, STK33, MARS2, CCR6, RRH, TLR10, CENPM, PRMT1, MCOLN2, CD27, PUS10, CCDC78, TSPYL6, REG1B, HIC1, LSM10, NOP14, ZNF324B,
MPV17L2, CCM2, IL22RA2, OR1G1, MYO9A, ZNF576, LOC100506319, MAST3, CAPN15, WDR33, TAS2R50, DHX34, GPATCH4, DIS3L2, CAMP, RIPPLY1, DRD3, SP7, GTPBP3, MCUB, SRMS, UTP3, TRPC5, MRPS31, RPL22L1,
KLHL18, TMEM213, PRDM11, NLE1, PBX4, GMIP, FAM170B, GEMIN5, LRRC72, PCDH15, LINC00901, PPRC1, DDX23, DPH2, IFNA10, SERPINA9, BTNL2, DNAJB8, PRG3, TRMU, TWNK, BPIFB2, GRWD1, LSM6, TSR1,
AGAP2, TNFSF8, SP140, PUDP, FMO1, C20orf181, TICAM1, ZC2HC1B, CPNE5, SLBP, RCBTB2, TSLIG3A, MPHOSPH10, TRIM14, RLN1, MMP21, MRPL36, ATG2B, AKNA, POLR3E, TXLNG, TMEM186, CD53, DGCR5, LOC340074,
DENND1C, LARS2, LOC100505878, TXNL4B, SLC25A19, SP110, CHCHD4, BTLA, RARA, NOP9, PPP1R16B, SLC25A17, REXO6P, OR2B2, POLR3K, TNFRSF13B, C9orf78, PAX5, RNF34, PDE6H, DDX51, BCS1L, MTNR1B, GTF3A, GPR34,
IGLV7-43, CLDN17, NKRF, PTPN18, FBXO16, TRAV23DV6, FKBP1A, KRTAP1-3, CHRNA6, DEFA4, CLC, U2AF2, HAUS8, C2orf81, MUTYH, CCDC110, CTRL, ZNF831, IGKV1D-8, ABCG8, ELAC2, PPP3R2, NAPSB, ZNF589, TIMM8A,
TRNT1, TEFM, FGD2, CCDC141, MEGF11, MCRIP2, AICDA, TAOK2, POLR1E, CRYAA, IFI30, HLA-DMB, GPR15, TLR1, CCL7, TECRL, MPEG1, EIF2B1, PUS1, BTK, SNORA64, E2F4, CRP, MRM3, ASB2,
AADACL2, CCL22, EXOSC7, GNGT2, ZNF674, TELO2, METTL17, RCL1, NINJ2, POLR1C, NCAPH2, BRCA1, REL, DEF8, FCGR3B, SLC17A9, PRPSAP2, NEK8, LOC730236, NOP2, TRMT61A, CASP12, NIFK, DHRS7C, EDC4,
IGHV1-2, TBATA, CCL1, CD22, CCDC12, DPH7, PINX1, VNN2, IL16, LINC02873, NDUFAF4, CDC40, HMCES, NCR3, CIBAR1-DT, FGR, ZNF207, IMP4, SOHLH1, NRL, CD2BP2, OR8G1, CD83, PPARGC1B, SPATA33,
OR10A4, EFCAB12, RBM27, HSPA14, FASTKD1, MCM5, EIF5B, MTFR2, ZAR1, DUSP2, DUSP11, EDRF1, CIMIP1, GAS8-AS1, PKD2L1, CCDC172, KPNA3, LRRC56, SH2B2, S1PR2, RNF4, TEC, PVT1, ZC3H12D, C10orf62,
C8B, ZNF318, FCGR2B, STK40, SMG7-AS1, C2CD3, COX4I2, LINC00545, MLH1, SLC25A46, OR2J3, OR11A1, ODC1, DNAAF8, TIGIT, MYOG, CCDC85B, TFB2M, PRG4, RAD51, UBE2NL, P2RY10, ATP5PB, OPN4, NR6A1,
COX8C, NOP14-AS1, IL18BP, IZUMO1, IPO4, CTDP1, LAP3, RB1, ZBTB24, TAS2R39, ARHGEF15, DOHH, L2HGDH, FCRL5, SHISAL2A, THG1L, FCRL3, HIGD1B, CHI3L2, OR1F2P, ORC1, SBF1, OTUD4, TFB1M, TMEM196,
ZNF296, ELL3, WDR90, RAPGEF2, BCAN, RAD54L, CCDC85A, TTLL11, OR5J2, SRF, DNAJC8, PRR14, ZRSR2, MYOC, TLR9, STPG4, LOC100507461, C12orf43, IGLV6-57, LTB, PSD4, C20orf173, LOC286359, CXCR5, SAMM50,
PPP1R7, LINC00482, CR1, LRRC71, GRIK4, SIT1, TUBGCP4, ARL5A, LILRB1, PRCD, LTA, HDHD5-AS1, IL4R, LOC150051, RPIA, POLR1B, CCL16, FASTKD3, LSP1, GGA2, TCOF1, LOC100507330, TRAV24, RGCC, KCNIP2,
FOLR2, ARHGAP17, RRM2, PER3P1, SWAP70, LOC100128164, LOC100130452, H3C3, AFMID, CD80, CIMAP1A, TREX1, MTFP1, CD226, RIPOR2, ACADM, TRAJ41, SLC49A3, MRRF, LDHAL6B, RHOH, MAP4K1, FSAF1, AFF3, DBF4B,
WRAP53, UBIAD1, LDAH, TNFRSF8, IL21R, CYBB, CD180, KIF2B, ANAPC4, KTI12, RPF2, MTHFD1, INO80E, THADA, RANBP3, RBM45, PPP1R8, DUT, PLG, OOSP2, XRCC3, POLD3, ZFAND4, UBE2J1, SEMA4D,
SAMHD1, REXO4, OGG1, H4C7, S100Z, METTL16, ME2, CLUH, IRF8, SHISA8, CCDC33, ROCK1

Low expression (189):
TMEM237, CUL4B, EIF2AK4, SPATA7, CORO1C, OCRL, SCD, KBTBD7, PCYOX1, SERINC5, AVPI1, LTC4S, ITGAV, ZNF235, HEBP1, EEF1AKMT3, MTERF2, TRAF3IP2, PDIA5, IFT56, SPTBN1, RIC8B, MGST3, FAM219A, HS1BP3,
ZNF133, CROCC, HPSE2, WDR45, DOCK7, ASPH, ZNF222, TMEM106B, ELOVL6, CTPS2, PIGM, ZNF302, FAM234B, CST3, LGALS9, CAMSAP2, ZNF362, H1-10, ZNF35, LAPTM4A, UEVLD, ACADSB, ANKRD50, MIMS2, MBOAT2,
YPEL5, LAMC1, AK1, VAMP3, GNA11, ID1, ANKRD9, SLC38A2, GIPC1, RAVER2, P3H4, SLC25A24, MACROD1, SUPT3H, TSPAN13, NACC2, ZNRF3, YES1, TIGD6, LCMT2, MTERF1, TMEM263, KCTD3, APOOL, ARHGAP10,
COPG1, ANXA4, CLDN12, ARL4D, ZNF544, MORF4L2, IQSEC1, ZNF32, NGRN, NPLOC4, SBF2, C1orf87, PLS1, LZTFL1, GLUL, STXBP1, CSNK1E, ZDHHC9, GORAB, CBX7, RBMS1, ARMCX5, LRP6, ABCA2, RTN4,
GNPDA1, ZCCHC14, SCOC, IQGAP3, MARVELD1, HIPK2, TEAD3, BOLA1, ZNF74, PPP1R26, CNOT12, EXD2, TDRKH, FNBP1L, CRY1, HBP1, ANKS6, KLF3, PIMREG, TNFRSF21, CCL20, EHBP1, RILPL1, STX3, ANKMY2,
SEPTIN8, SH3YL1, ATP1B1, PDE8A, TMEM9, SLC25A29, GPHN, ITGB5, ACSS2, ANO10, TSPO, ETS2, CHCHD6, NRBP2, ASAP2, SPIN1, TBC1D2B, PLCB3, RCAN1, ADA, ITPRID2, PBDC1, SEPTIN10, TOR1AIP1, HOMER1,
ABHD17C, HECTD2, PTK7, AGAP1, VANGL1, B9D1, MAGEF1, FBXO25, TNFRSF1A, YIPF6, SERINC1, DIRAS3, CHAC1, NFE2L1, PJA1, APP, IGF1R, WDR35, SSH1, ZBTB41, TBC1D8, GNS, IRS2, DRC4, FMNL2,
HEBP2, PSAP, ATP10B, RRAGA, NCKAP1, EIF4EBP1, KDM5B, RBFOX2, PRXL2C, ZNF695, ZSCAN9, GOLM1, WDR45B, ARHGAP18
